Organism: Mus musculus
Source: MSigDB 2026.2.Mm, Mammalian Phenotype Ontology

Members (36):
- Dbnl (drebrin-like)
- Fbn1 (fibrillin 1)
- Hikeshi (heat shock protein nuclear import factor)
- Fut8 (fucosyltransferase 8)
- Mus81 (MUS81 structure-specific endonuclease subunit)
- Npas3 (neuronal PAS domain protein 3)
- Hmgn5 (high-mobility group nucleosome binding domain 5)
- Fstl1 (follistatin-like 1)
- Hoxa5 (homeobox A5)
- Sftpc (surfactant associated protein C)
- Eln (elastin)
- Lox (lysyl oxidase)
- Csf2 (colony stimulating factor 2 (granulocyte-macrophage))
- Bloc1s6 (biogenesis of lysosomal organelles complex-1, subunit 6, pallidin)
- Rgn (regucalcin)
- Efemp2 (epidermal growth factor-containing fibulin-like extracellular matrix protein 2)
- Adgrf5 (adhesion G protein-coupled receptor F5)
- Lrp2 (low density lipoprotein receptor-related protein 2)
- Smpd3 (sphingomyelin phosphodiesterase 3, neutral)
- Fbln5 (fibulin 5)
- Crhr1 (corticotropin releasing hormone receptor 1)
- Lipa (lipase A, lysosomal acid type)
- Wwtr1 (WW domain containing transcription regulator 1)
- Kl (klotho)
- Lyst (lysosomal trafficking regulator)
- Tom1l2 (target of myb1-like 2 (chicken))
- Hck (Hck proto-oncogene, Src family tyrosine kinase)
- Pdgfa (platelet derived growth factor, alpha)
- Ltbp4 (latent transforming growth factor beta binding protein 4)
- Flna (filamin, alpha)
- Pdgfra (platelet derived growth factor receptor, alpha polypeptide)
- Adamts2 (ADAM metallopeptidase with thrombospondin type 1 motif 2)
- Itgb6 (integrin beta 6)
- Sftpd (surfactant associated protein D)
- Pald1 (phosphatase domain containing, paladin 1)
- Nisch (nischarin)

Gene set: MP_EMPHYSEMA
an abnormal condition of the lung characterized by permanent enlargement of airspaces distal to the terminal bronchioles, accompanied by destruction of their walls and without obvious fibrosis; results in decreased respiratory function including increased air retention and reduced exchange of gases
Exact source: MP:0001958
